thioesterase binding
Rattus norvegicus, Gene Ontology annotations

Binding to a thioesterase.

Identifier: GO:0031996
Synonyms: thiolesterase binding
Parent terms: is a enzyme binding
Aspect: molecular function
Evidence codes: IEA electronic annotation; ISO sequence orthology

Genes annotated directly (2):
- Cdc42 (cell division cycle 42): enables, ISO
- Rac1 (Rac family small GTPase 1): enables, ISO

Genes annotated directly: enables, IEA; ISO (8):
Traf2 Traf1 Arf6 Traf5 Traf4 Traf3 Adra2a Haus7
